# increased pathogen accumulation

Organism: Caenorhabditis elegans
Source: WormBase phenotype annotations

Animals exhibit an increase in pathogen accumulation, persistent colonization, and luminal distension of the intestine.

Genes whose perturbation gives this phenotype (27):
- aex-5 (Endoprotease aex-5): (RNAi) WBPaper00056338
- atfs-1 (Stress activated transcription factor atfs-1): (allele) WBPaper00045829
- bec-1 (Beclin homolog): (RNAi) WBPaper00035076
- bus-12 (uncharacterized protein): (allele) WBPaper00045395
- bus-17 (Hexosyltransferase): (allele) WBPaper00045395
- bus-2 (Hexosyltransferase): (allele) WBPaper00045395
- bus-4 (N-acetylgalactosaminide beta-1,3-galactosyltransferase): (allele) WBPaper00045395
- cct-2 (T-complex protein 1 subunit beta): (RNAi) WBPaper00045693
- daf-19 (RFX-like transcription factor daf-19): (RNAi) WBPaper00045693
- drd-50 (ShKT domain-containing protein): (RNAi) WBPaper00032370
- eat-17 (Rab GTPase-activating protein eat-17): (allele) WBPaper00056338
- eat-18 (uncharacterized protein): (allele) WBPaper00056338
- eat-2 (Neuronal acetylcholine receptor subunit eat-2): (allele) WBPaper00056338
- eat-4 (Major facilitator superfamily (MFS) profile domain-containing protein;putative vesicular glutamate transporter eat-4): (allele) WBPaper00056338
- egl-8 (1-phosphatidylinositol 4,5-bisphosphate phosphodiesterase;1-phosphatidylinositol 4,5-bisphosphate phosphodiesterase beta egl-8;Phosphoinositide phospholipase C): (allele) WBPaper00056338
- flr-1 (amiloride-sensitive sodium channel family protein): (RNAi) WBPaper00056338
- lbp-7 (Fatty acid-binding protein homolog 7): (RNAi) WBPaper00035162
- lec-11 (Galectin): (RNAi) WBPaper00032370
- lev-10 (CUB domain-containing protein): (allele) WBPaper00056338
- maph-1.1 (Microtubule-associated protein homolog maph-1.1): (RNAi) WBPaper00056338
- nhx-2 (Na(+)/H(+) exchanger protein 2): (RNAi) WBPaper00056338
- pbo-1 (EF-hand domain-containing protein): (RNAi) WBPaper00056338
- phm-2 (Pharyngeal muscle protein 2): (allele) WBPaper00056338
- rab-6.2 (Ras-related protein rab-6.2): (allele) WBPaper00056338
- unc-25 (Glutamate decarboxylase;Glutamate decarboxylase 1): (allele) WBPaper00056338
- unc-47 (Vesicular GABA transporter): (allele) WBPaper00056338
- Y71H2AL.2 (CX domain-containing protein): (RNAi) WBPaper00056338

Identifier: WBPhenotype:0002159
Parent terms: is a pathogen load variant
